Disease: ataxia-oculomotor apraxia 3
Species: Xenopus tropicalis
Database: Alliance of Genome Resources disease annotations
Description: An autosomal recessive cerebellar ataxia that is characterized by poor coordination and balance (ataxia) that worsen over time and that has material basis in homozygous mutation in the PIK3R5 gene on chromosome 17p13.
Identifier: DOID:0060557
Synonyms: AOA3; ataxia with oculomotor apraxia type 3; PIK3R5-RELATED CONDITION
Parent terms: is a autosomal recessive cerebellar ataxia; is a apraxia; is a ataxia telangiectasia; is a Hereditary Eye Diseases
Evidence codes: IEA electronic annotation

Associated genes (1):
- pik3r5 (phosphoinositide-3-kinase regulatory subunit 5): implicated via orthology, IEA based on PIK3R5 (Hsa)
